# ribonucleoside-diphosphate reductase complex

Organism: Sus scrofa
Source: Gene Ontology annotations
Aspect: cellular component
Evidence codes: IBA biological aspect of ancestor; IEA electronic annotation

An enzyme complex composed of 2-4 or more subunits, which usually contains nonheme iron and requires ATP for catalysis. Catalyzes the formation of 2'-deoxyribonucleoside diphosphate from ribonucleoside diphosphate, using either thioredoxin disulfide or glutaredoxin disulfide as an acceptor.

Genes annotated directly (1):
- RRM1 (ribonucleotide reductase catalytic subunit M1): part of, IBA; IEA

Identifier: GO:0005971
Synonyms: ribonucleotide reductase complex; RNR complex
Parent terms: is a oxidoreductase complex; part of cytosol
